Organism: Canis lupus familiaris
Source: Gene Ontology annotations
Aspect: biological process
Evidence codes: IBA biological aspect of ancestor; IEA electronic annotation; ISS sequence or structural similarity

Genes annotated directly (7):
- CARD8 (caspase recruitment domain family member 8): involved in, IBA
- CLU (clusterin): involved in, ISS
- IFI27L2 (interferon alpha inducible protein 27 like 2): involved in, IBA; IEA
- IFI6 (interferon alpha inducible protein 6): involved in, IBA; IEA
- LGALS12 (galectin 12): involved in, IBA; IEA
- NLRP1 (NLR family pyrin domain containing 1): involved in, IBA
- PYCARD (PYD and CARD domain containing): involved in, IBA

Genes annotated directly: involved in, IEA (13):
- A0A8I3MH97
- BAD (BCL2 associated agonist of cell death)
- BBC3 (BCL2 binding component 3)
- CASP3 (caspase 3)
- CASP9 (caspase 9)
- CDKN1A (cyclin dependent kinase inhibitor 1A)
- COA8 (cytochrome c oxidase assembly factor 8)
- DIABLO (diablo IAP-binding mitochondrial protein)
- HIP1R (huntingtin interacting protein 1 related)
- HSF4 (heat shock transcription factor 4)
- HTRA2 (HtrA serine peptidase 2)
- MLLT11 (MLLT11 transcription factor 7 cofactor)
- PMAIP1 (phorbol-12-myristate-13-acetate-induced protein 1)

Further genes annotated to more specific terms (70):
DAB2IP, BNIP3, HIPK2, BCL2, PDK1, E2F1, TRIB3, A0A8I3P0M8, IKBKE, BAG6, PRKDC, TMEM117, EP300, ATM, BCL2L1, POU4F1, ATF4, RRP8, PML, PDCD10, ZNF622, BAX, TP63, TP53, BAK1,
FHIT, STK25, ATF2, ERO1A, DNAJC10, STK11, FNIP2, APAF1, PDK2, MCL1, JMY, RNF186, QRICH1, CEBPB, ERN1, UACA, PPP1R13B, SELENOK, CHEK2, IER3, BOK, DDX5, BCL2A1, BCL2L2, LOC102153893,
TNFRSF1B, DAXX, BCL2L11, DYRK2, TOPORS, EPHA2, DDIT3, HIC1, PHLDA3, GSK3B, HIPK1, TMEM109, MYBBP1A, ERN2, TMEM238L, CDIP1, AEN, MAP3K5, CRIP1, TP53BP2

GO term: intrinsic apoptotic signaling pathway
The series of molecular signals in which an intracellular signal is conveyed to trigger the apoptotic death of a cell. The pathway starts with reception of an intracellular signal (e.g. DNA damage, endoplasmic reticulum stress, oxidative stress etc.), and ends when the execution phase of apoptosis is triggered. The intrinsic apoptotic signaling pathway is crucially regulated by permeabilization of the mitochondrial outer membrane (MOMP).
Identifier: GO:0097193
Synonyms: intrinsic apoptotic pathway; intrinsic apoptotic signalling pathway; mitochondrial-mediated apoptotic pathway
Parent terms: is a intracellular signal transduction; is a apoptotic signaling pathway
Child terms with annotated genes: intrinsic apoptotic signaling pathway in response to osmotic stress (1); intrinsic apoptotic signaling pathway in response to DNA damage (37); intrinsic apoptotic signaling pathway in response to oxidative stress (8); intrinsic apoptotic signaling pathway in response to endoplasmic reticulum stress (21); intrinsic apoptotic signaling pathway by p53 class mediator (23); intrinsic apoptotic signaling pathway in response to hypoxia (2); intrinsic apoptotic signaling pathway in response to nitrosative stress (1)
